Organism: Mus musculus
Source: miEAA, GO Annotations indirect mature

microRNAs (19):
- mmu-miR-466d-3p
- mmu-miR-467f
- mmu-miR-3572-3p
- mmu-miR-466e-3p
- mmu-miR-467g
- mmu-miR-297b-3p
- mmu-miR-466q
- mmu-miR-297c-3p
- mmu-miR-466a-3p
- mmu-miR-466f-3p
- mmu-miR-467d-3p
- mmu-miR-7217-5p
- mmu-miR-467e-3p
- mmu-miR-466n-3p
- mmu-miR-568
- mmu-miR-7013-3p
- mmu-miR-467c-3p
- mmu-miR-467b-3p
- mmu-miR-669c-3p

microRNA set: upper tip-link density (GO:1990435)
